Organism: Mus musculus
Source: miEAA, GO Annotations indirect mature

microRNAs (6):
mmu-miR-541-5p, mmu-miR-297a-5p, mmu-miR-340-5p, mmu-miR-124-3p, mmu-miR-758-3p, mmu-miR-324-3p

microRNA set: actin filament severing (GO:0051014)
